Myoclonic Epilepsy
Homo sapiens, DisGeNET, all sources

UMLS: C0014550
Class: Disease or Syndrome

Score 0.3 or more (9):
- SCN1A (sodium voltage-gated channel alpha subunit 1)
- STXBP1 (syntaxin binding protein 1)
- HEXB (hexosaminidase subunit beta)
- PMP22 (peripheral myelin protein 22)
- POMC (proopiomelanocortin)
- SCN9A (sodium voltage-gated channel alpha subunit 9)
- RAPGEF2 (Rap guanine nucleotide exchange factor 2)
- TNRC6A (trinucleotide repeat containing adaptor 6A)
- SAMD12 (sterile alpha motif domain containing 12)

Score below 0.1, mostly text-mined (62):
CSTB, ARX, SCARB2, CHD2, CDKL5, CACNA1A, MEF2C, MT-ND5, NDUFA1, EPM2A, ADGRV1, PRICKLE1, ARSA, ASAH1, CACNB4, CSNK2B, ATN1, EEF1A2, FOXG1, FOLR1, GBA1, GLRA1, GLUD1, INPP4A, KCNA2,
KCNC1, KIF5A, STMN1, MPV17, MT-CO2, MT-ND6, MT-TK, NDUFV1, POLG, RFX3, BRD2, SCN2A, SCN8A, SLC1A6, SLC2A1, SMN1, SMN2, SNRPN, SPTAN1, TCOF1, TK2, SYNGAP1, SNURF, MARCHF6, CERS1,
CPLX1, SETD1B, COQ2, TRIT1, SLC25A22, EFHC2, NUS1, DIRAS1, KCTD7, PIGW, PPR2, PPR1
